APBB2 (amyloid beta precursor protein binding family B member 2)
Homo sapiens, RegNetwork

Targets (4):
APLP2 APP SMAD4 SMURF1
